Organism: Drosophila melanogaster
Source: FlyBase gene groups

Members (15):
CG12398, CG12539, CG45065, CG6142, CG9503, CG9512, CG9514, CG9518, CG9519, CG9521, CG9522, Eo, fiz, Gld, ninaG

Gene group: Glucose-methanol-choline oxidoreductases (GMCOR)
Identifier: FBgg0000928
Parent terms: subgroup of Ch-oh group oxidoreductases (OXRCHOH)
